intracellularly phosphatidylinositol-3,5-bisphosphate-gated monatomic cation channel activity
Gallus gallus, Gene Ontology annotations

Enables the transmembrane transfer of cations by a channel that opens when phosphatidylinositol-3,5-bisphosphate has been bound by the channel complex or one of its constituent parts.

Identifier: GO:0097682
Synonyms: intracellular phosphatidylinositol-3,5-bisphosphate-sensitive monatomic cation channel activity
Parent terms: is a intracellularly ligand-gated monoatomic ion channel activity; is a ligand-gated monoatomic cation channel activity
Aspect: molecular function
Evidence codes: IBA biological aspect of ancestor; IEA electronic annotation

Genes annotated directly (2):
- TPCN2 (two pore segment channel 2): enables, IBA; IEA
- CATSPER4 (cation channel sperm associated 4): enables, IEA
